dystonia 27
Homo sapiens, GenCC gene-disease validity submissions

Identifier: MONDO:0014627

Genes (1):
- COL6A3 (collagen type VI alpha 3 chain): limited (autosomal recessive, ClinGen) PMID:26004199 PMID:32037012; limited (autosomal recessive, Illumina) PMID:26004199 PMID:26872670; strong (autosomal recessive, Labcorp Genetics (formerly Invitae)) PMID:26004199 PMID:26872670; supportive (autosomal recessive, Orphanet) PMID:26004199

Shown not to apply (1):
- COL6A3 : disputed evidence (autosomal recessive, Ambry Genetics)
